Organism: Mus musculus
Source: Gene Ontology annotations
Aspect: biological process
Evidence codes: IBA biological aspect of ancestor; IEA electronic annotation; IMP mutant phenotype; ISO sequence orthology; ISS sequence or structural similarity

Genes annotated directly (9):
- C1qbp (complement component 1, q subcomponent binding protein): involved in, IMP PMID:22904065
- Cdk5rap1 (CDK5 regulatory subunit associated protein 1): acts upstream of or within, IMP PMID:25738458
- Gm55359: involved in, IEA
- Mettl8 (methyltransferase 8, methylcytidine): involved in, ISS; ISO
- Nfat5 (nuclear factor of activated T cells 5): involved in, IEA; ISO
- Rmnd1 (required for meiotic nuclear division 1 homolog): involved in, ISS; IBA; IEA; ISO
- Taco1 (translational activator of mitochondrially encoded cytochrome c oxidase I): involved in, IBA; IEA; ISO
- Trub2 (TruB pseudouridine (psi) synthase family member 2): involved in, ISS; IBA; IEA; ISO
- Uqcc2 (ubiquinol-cytochrome c reductase complex assembly factor 2): involved in, ISS; ISO

Genes annotated directly: involved in, ISO (4):
Ddx3x Fastkd2 Ngrn Trmt10c

Genes annotated directly: involved in, ISS; IEA; ISO (6):
Coa3 Fastkd3 Slc6a6 Rpusd4 Mpv17l2 Rpusd3

GO term: positive regulation of mitochondrial translation
Any process that activates or increases the frequency, rate or extent of the chemical reactions and pathways resulting in the formation of proteins by the translation of mRNA in a mitochondrion.
Identifier: GO:0070131
Synonyms: positive regulation of mitochondrial protein anabolism; positive regulation of mitochondrial protein biosynthesis; positive regulation of mitochondrial protein formation; positive regulation of mitochondrial protein synthesis
Parent terms: is a positive regulation of translation; is a regulation of mitochondrial translation
Regulates: positively regulates mitochondrial translation
